GO term: FAD transmembrane transporter activity
Species: Schizosaccharomyces pombe
Database: Gene Ontology annotations
Description: Enables the directed movement of flavin-adenine dinucleotide (FAD) from one side of a membrane to the other. FAD forms the coenzyme of the prosthetic group of various flavoprotein oxidoreductase enzymes, in which it functions as an electron acceptor by being reversibly converted to its reduced form.
Identifier: GO:0015230
Synonyms: flavin adenine dinucleotide transmembrane transporter activity; flavin-adenine dinucleotide transmembrane transporter activity
Parent terms: is a nucleotide transmembrane transporter activity
Aspect: molecular function
Evidence codes: IBA biological aspect of ancestor

Genes annotated directly (1):
- flx1 (FAD transporter): enables, IBA
